Organism: Gallus gallus
Source: miEAA, miRBase Seed family mature

microRNAs (1):
gga-miR-6634-5p

microRNA set: CUCAGGG
